GO term: protein kinase A catalytic subunit binding
Species: Saccharomyces cerevisiae S288C
Database: Gene Ontology annotations
Description: Binding to one or both of the catalytic subunits of protein kinase A.
Identifier: GO:0034236
Synonyms: PKA catalytic subunit binding
Parent terms: is a protein kinase binding; is a protein kinase A binding
Aspect: molecular function
Evidence codes: IBA biological aspect of ancestor

Genes annotated directly (1):
- BCY1 (cAMP-dependent protein kinase regulatory subunit BCY1): enables, IBA
